# radial spoke head 2

Organism: Homo sapiens
Source: Gene Ontology annotations
Aspect: cellular component
Evidence codes: IEA electronic annotation

The portion of the radial spoke 2 that is orthogonal to the elongated stalk and which projects towards the central pair of microtubules within the ciliary axoneme.

Genes annotated directly (1):
- RSPH4A (radial spoke head component 4A): part of, IEA

Identifier: GO:0120337
Synonyms: radial spokehead 2
Parent terms: is a radial spoke head; part of radial spoke 2
